# mitotic recombination-dependent replication fork processing

Organism: Candida dubliniensis CD36
Source: Gene Ontology annotations
Aspect: biological process
Evidence codes: IEA electronic annotation

Replication fork processing that includes recombination between DNA near the arrested fork and homologous sequences. Proteins involved in homologous recombination are required for replication restart.

Genes annotated directly: acts upstream of or within, IEA (7):
- CD36_19720 (uncharacterized protein)
- CD36_84980 (DNA helicase)
- PIF1 (DNA helicase)
- RAD51 (recombinase)
- RPN10 (proteasome regulatory particle base subunit)
- SGS1 (ATP-dependent DNA helicase)
- SMT3 (SUMO family protein)

Identifier: GO:1990426
Synonyms: homologous recombination-dependent replication fork processing; mitotic recombination involved in collapsed replication fork processing; mitotic recombination involved in recovery from replication fork arrest; mitotic recombination involved in recovery from replication fork stalling
Parent terms: is a replication fork processing; is a mitotic DNA replication maintenance of fidelity
